Crouzon syndrome
Homo sapiens, Rat Genome Database disease ontology annotations

A craniosynostosis that involves premature fusion of certain skull bones. This early fusion prevents the skull from growing normally and affects the shape of the head and face. The disease is associated with mutations in the FGFR2 gene.

Identifier: DOID:2339
Synonyms: CFD1; craniofacial dysarthroses; Craniofacial Dysarthrosis; craniofacial dysostoses; Craniofacial Dysostosis; Craniofacial Dysostosis Syndrome
Parent terms: is a craniosynostosis
Child terms with annotated genes: autosomal recessive craniometaphyseal dysplasia (1); Crouzon syndrome-acanthosis nigricans syndrome (1); Freeman-Sheldon syndrome (1); oblique facial clefting 1 (1); Basel-Vanagaite-Smirin-Yosef syndrome (1); Mandibulofacial Dysostosis (24)
Evidence codes: EXP inferred from experiment; IAGP association of genotype and phenotype; ISS sequence or structural similarity

Genes annotated directly (2):
- FGFR3 (fibroblast growth factor receptor 3): IAGP from ClinVar PMID:10053006
- FGFR2 (fibroblast growth factor receptor 2): EXP from CTD PMID:9152842; IAGP from ClinVar; IAGP from OMIM; 25 more

Further genes annotated to more specific terms (28):
CHAF1A DHODH EDNRA EFTUD2 EP300 FOXI3 FRK GJA1 LMBR1 MED25 MYH3 PAX1 POLR1A POLR1B POLR1C POLR1D RPS28 RYR1 SF3B2 SF3B4 SHH SPECC1L TCOF1 TGM1 TSR2
ZIC3 ZSWIM6 ZYG11B
